microRNA set: GO0006707 cholesterol catabolic process
Species: Homo sapiens
Database: miEAA, miRWalk GO mature

microRNAs (18):
- hsa-miR-342-3p
- hsa-miR-9-5p
- hsa-miR-1-3p
- hsa-miR-223-3p
- hsa-miR-92a-3p
- hsa-miR-122-5p
- hsa-miR-185-5p
- hsa-miR-877-3p
- hsa-miR-422a
- hsa-miR-324-5p
- hsa-miR-101-3p
- hsa-miR-30b-5p
- hsa-miR-548q
- hsa-miR-18a-3p
- hsa-miR-335-5p
- hsa-miR-96-5p
- hsa-miR-124-3p
- hsa-miR-615-3p
